# calcium ion transmembrane transport via low voltage-gated calcium channel

Organism: Macaca mulatta
Source: Gene Ontology annotations
Aspect: biological process
Evidence codes: IEA electronic annotation

A process in which a calcium ion is transported from one side of a membrane to the other by means of a low voltage-gated calcium channel.

Genes annotated directly (1):
- WNT3A (Wnt family member 3A): involved in, IEA

Identifier: GO:0090676
Parent terms: is a calcium ion transmembrane transport
